Gene set: tracheobronchial epithelium
Species: Homo sapiens
Database: Harmonizome dataset TISSUES Text-mining Tissue Protein Expression Evidence Scores
Description: Epithelium pertaining to the trachea and bronchi. (BRENDA Tissue and Enzyme Source Ontology, BTO_0002925)
Set type: tissue
Association: protein-tissue associations from automated text-mining of biomedical literature
Measurement: association by text-mining

Genes (87):
MUC5B, SPRR1B, DRC2, MUC2, HBE1, MUC7, DRC4, MUC16, RARS1, MUC4, DEFB4A, SCGB1A1, IVL, DUOX1, SLPI, CFTR, KLK4, UBA52, CREB1, STAT2, BID, TXN, DUOX2, FOXE1, KRT14,
GDF15, PTGS2, JUNB, MUC1, KRT5, STAT6, MT1A, STAT1, BPIFA1, PLA2G4A, SLC25A19, WFDC2, NFATC3, CAT, SOD2, MYCL, ADCY2, ICAM1, HNRNPA1, GRIK4, TSG101, IL1B, NPAT, PHF13, KRT16,
MSMB, FOSL1, LYZ, CYP26A1, CD151, CLCA1, EFS, CYP20A1, IRAK1, JUN, TNF, MAP2K1, MAP2K3, NDUFA5, FPR1, SERPINE2, NUCLEOLIN, LUM, GSTA3, GSTA4, GSTA2, GSTA1, ATP2A2, CXCL8, CYP2A6,
KLK1, JUND, BMI1, ADRB1, CSF2, NFKBIA, SERPINA1, HSPA8, DECR1, TLR2, JAK1, CDKN2A
